Organism: Homo sapiens
Source: Rat Genome Database disease ontology annotations
Evidence codes: EXP inferred from experiment; IAGP association of genotype and phenotype

Genes annotated directly (3):
- COX7B (cytochrome c oxidase subunit 7B): EXP from CTD
- HCCS (holocytochrome c synthase): EXP from CTD; IAGP from ClinVar; IAGP from OMIM; 5 more
- NDUFB11 (NADH:ubiquinone oxidoreductase subunit B11): EXP from CTD; IAGP from ClinVar PMID:25741868

Disease: linear skin defects with multiple congenital anomalies 1
A syndromic microphthalmia characterized by unilateral or bilateral microphthalmia and linear skin defects on the face and neck in females and in utero lethality in males that has material basis in heterozygous or hemizygous mutation in the HCCS gene on chromosome Xp22.2.
Identifier: DOID:0111808
Synonyms: LSDMCA1; MCOPS7; microphthalmia, dermal aplasia, and sclerocornea; microphthalmia-dermal aplasia-sclerocornea syndrome; microphthalmia with linear skin defect syndrome; microphthalmia with linear skin lesions syndrome
Parent terms: is a X-linked dominant disease; is a syndromic microphthalmia; is a MLS syndrome
